Organism: Mus musculus
Source: Enrichr library MGI Mammalian Phenotype Level 4 2024
Set type: genes associated with a phenotype
Resource: http://www.informatics.jax.org/

Genes (54):
Aire, Bad, Bcl2, Becn1, Bub1b, Cdkn1a, Cdkn2a, Cdkn2c, Cop1, Dkc1, Eaf2, Fen1, Fhit, Flt3, Hephl1, Hmga1, IGHA1, Ighm, Ikzf3, Ing1, Inpp5d, Kmt2a, Mdm2, MIR146A, Mlh1,
Mtss1, Mtus1, Nbn, Ncoa3, Myc, Pcbp4, Pdcd4, Pml, Pms2, Polg, Prdm2, Prdx1, Prf1, Rassf1, Rassf5, S1pr2, Sirt2, Skil, Smg1, Smurf2, Ssbp2, Suv39h1, Suv39h2, Tbrg1, Tnk1,
Trp53, Ung, Wwox, Zfp14

Gene list: Increased B Cell Derived Lymphoma Incidence MP:0002023
